GO0060336 negative regulation of interferon gamma mediated signaling pathway
Homo sapiens, miEAA, miRWalk GO mature

microRNAs (19):
- hsa-miR-550a-3p
- hsa-miR-26b-5p
- hsa-miR-192-5p
- hsa-miR-7-5p
- hsa-miR-484
- hsa-miR-99a-5p
- hsa-miR-138-5p
- hsa-miR-20b-5p
- hsa-miR-27b-3p
- hsa-miR-193b-3p
- hsa-miR-328-3p
- hsa-miR-613
- hsa-miR-615-3p
- hsa-miR-130b-3p
- hsa-miR-130a-3p
- hsa-miR-92a-3p
- hsa-miR-149-5p
- hsa-miR-215-5p
- hsa-miR-1-3p
